TG(14:1(9Z)/20:2n6/18:2(9Z,12Z))
Homo sapiens, Harmonizome dataset HMDB Metabolites of Enzymes

Link: http://www.hmdb.ca/metabolites/HMDB48123
Set type: metabolite
Association: protein-metabolite associations by manual literature curation
Measurement: association by literature curation

Genes (34):
PLB1 APOE PNLIPRP2 MGLL APOA4 CEL CES1 PNLIP LIPA LIPF LPL CPT2 MOGAT1 PNLIPRP1 CPT1B CD36 LIPG APOA5 APOB APOA1 DGAT2 CPT1A APOC3 MOGAT2 MOGAT3
LIPE PNPLA3 SLC27A1 P4HB PNPLA4 CETP DGAT1 MTTP LIPC
